Organism: Homo sapiens
Source: miEAA, GO Annotations indirect mature

microRNAs (22):
- hsa-miR-1286
- hsa-miR-190a-3p
- hsa-miR-219a-2-3p
- hsa-miR-25-3p
- hsa-miR-30c-5p
- hsa-miR-30e-5p
- hsa-miR-32-5p
- hsa-miR-335-5p
- hsa-miR-340-5p
- hsa-miR-363-3p
- hsa-miR-367-3p
- hsa-miR-410-3p
- hsa-miR-4528
- hsa-miR-4722-5p
- hsa-miR-484
- hsa-miR-497-3p
- hsa-miR-5589-3p
- hsa-miR-615-3p
- hsa-miR-873-5p
- hsa-miR-92a-3p
- hsa-miR-92b-3p
- hsa-miR-944

microRNA set: phosphatidylethanolamine transfer activity (GO:1904121)
